Potato virus X (strain X3): curated Gene Ontology annotations
Source: UniProt-GOA
Evidence codes: IDA direct assay

positive stranded viral RNA replication (biological process, GO:0039690)
- P17779 (RNA replication protein): involved in, IDA PMID:11597747
